Set: Ganglioside GT3 (d18:0/18:1(9Z))
Species: Homo sapiens
Database: Harmonizome dataset HMDB Metabolites of Enzymes
Link: http://www.hmdb.ca/metabolites/HMDB12057
Set type: metabolite
Association: protein-metabolite associations by manual literature curation
Measurement: association by literature curation

Genes (39):
B3GALT5 B3GNT5 CD1A CD1B CD1C CD1D CD1E CPTP GBA2 GBGT1 GLTP GLTPD2 GM2A GPAA1 LBP NPC2 PIGA PIGB PIGC PIGF PIGG PIGH PIGK PIGL PIGM
PIGN PIGO PIGP PIGQ PIGS PIGT PIGU PIGV PIGW PIGX PIGY PIGZ PLEKHA8 PLEKHA8P1
